Organism: Homo sapiens
Source: TransmiR v3, ChIP-seq

Level 1: binding at a predicted promoter (293):
hsa-let-7c, hsa-mir-10393, hsa-mir-10394, hsa-mir-10395, hsa-mir-10396a, hsa-mir-10396b, hsa-mir-10397, hsa-mir-10398, hsa-mir-10401, hsa-mir-10523, hsa-mir-10525, hsa-mir-10526, hsa-mir-10a, hsa-mir-11399, hsa-mir-1181, hsa-mir-1184-1, hsa-mir-1184-3, hsa-mir-1199, hsa-mir-1200, hsa-mir-1205, hsa-mir-1206, hsa-mir-1207, hsa-mir-12114, hsa-mir-12118, hsa-mir-12119,
hsa-mir-12122, hsa-mir-12124, hsa-mir-12125, hsa-mir-12126, hsa-mir-12127, hsa-mir-12128, hsa-mir-12130, hsa-mir-12132, hsa-mir-12136, hsa-mir-1225, hsa-mir-1233-2, hsa-mir-1234, hsa-mir-1237, hsa-mir-125b-1, hsa-mir-125b-2, hsa-mir-1271, hsa-mir-1285-2, hsa-mir-1288, hsa-mir-129-2, hsa-mir-1302-10, hsa-mir-1302-2, hsa-mir-1302-3, hsa-mir-1302-7, hsa-mir-130a, hsa-mir-137,
hsa-mir-139, hsa-mir-141, hsa-mir-1470, hsa-mir-151a, hsa-mir-151b, hsa-mir-1538, hsa-mir-15a, hsa-mir-16-1, hsa-mir-17, hsa-mir-181a-2, hsa-mir-181b-2, hsa-mir-181c, hsa-mir-181d, hsa-mir-1843, hsa-mir-185, hsa-mir-18a, hsa-mir-191, hsa-mir-1913, hsa-mir-193b, hsa-mir-195, hsa-mir-196a-1, hsa-mir-197, hsa-mir-19a, hsa-mir-19b-1, hsa-mir-200c,
hsa-mir-20a, hsa-mir-212, hsa-mir-2355, hsa-mir-23a, hsa-mir-23b, hsa-mir-24-1, hsa-mir-24-2, hsa-mir-2467, hsa-mir-2682, hsa-mir-27a, hsa-mir-27b, hsa-mir-2861, hsa-mir-2909, hsa-mir-30a, hsa-mir-3124, hsa-mir-3125, hsa-mir-3143, hsa-mir-3155a, hsa-mir-3158-2, hsa-mir-3159, hsa-mir-3174, hsa-mir-3179-2, hsa-mir-3179-3, hsa-mir-3180-5, hsa-mir-3183,
hsa-mir-3188, hsa-mir-3194, hsa-mir-3196, hsa-mir-3198-2, hsa-mir-3199-2, hsa-mir-3200, hsa-mir-330, hsa-mir-342, hsa-mir-34a, hsa-mir-3605, hsa-mir-3609, hsa-mir-3613, hsa-mir-3615, hsa-mir-3648-1, hsa-mir-3648-2, hsa-mir-3649, hsa-mir-365a, hsa-mir-3660, hsa-mir-3661, hsa-mir-3675, hsa-mir-3686, hsa-mir-3688-2, hsa-mir-3691, hsa-mir-371b, hsa-mir-3908,
hsa-mir-3913-1, hsa-mir-3913-2, hsa-mir-3917, hsa-mir-3919, hsa-mir-3925, hsa-mir-3927, hsa-mir-3928, hsa-mir-3934, hsa-mir-3940, hsa-mir-3945, hsa-mir-3960, hsa-mir-3975, hsa-mir-422a, hsa-mir-425, hsa-mir-4256, hsa-mir-4258, hsa-mir-4260, hsa-mir-4280, hsa-mir-4296, hsa-mir-4323, hsa-mir-4420, hsa-mir-4425, hsa-mir-4437, hsa-mir-4440, hsa-mir-4441,
hsa-mir-4443, hsa-mir-4444-1, hsa-mir-4486, hsa-mir-4492, hsa-mir-4513, hsa-mir-4514, hsa-mir-4519, hsa-mir-4521, hsa-mir-4522, hsa-mir-4526, hsa-mir-4530, hsa-mir-4638, hsa-mir-4640, hsa-mir-4641, hsa-mir-4645, hsa-mir-466, hsa-mir-4660, hsa-mir-4665, hsa-mir-4666a, hsa-mir-4667, hsa-mir-4669, hsa-mir-4672, hsa-mir-4674, hsa-mir-4680, hsa-mir-4681,
hsa-mir-4691, hsa-mir-4728, hsa-mir-4731, hsa-mir-4736, hsa-mir-4737, hsa-mir-4739, hsa-mir-4745, hsa-mir-4746, hsa-mir-4754, hsa-mir-4756, hsa-mir-4787, hsa-mir-4793, hsa-mir-4802, hsa-mir-486-1, hsa-mir-497, hsa-mir-5087, hsa-mir-5088, hsa-mir-5188, hsa-mir-5190, hsa-mir-5194, hsa-mir-5197, hsa-mir-548aa-2, hsa-mir-548b, hsa-mir-548d-2, hsa-mir-548e,
hsa-mir-548f-3, hsa-mir-548u, hsa-mir-548v, hsa-mir-548z, hsa-mir-550a-1, hsa-mir-5571, hsa-mir-5584, hsa-mir-563, hsa-mir-564, hsa-mir-5680, hsa-mir-5688, hsa-mir-5689, hsa-mir-5693, hsa-mir-5703, hsa-mir-5704, hsa-mir-5708, hsa-mir-5787, hsa-mir-583, hsa-mir-593, hsa-mir-604, hsa-mir-605, hsa-mir-6073, hsa-mir-6077, hsa-mir-6080, hsa-mir-6081,
hsa-mir-6089-1, hsa-mir-6090, hsa-mir-6129, hsa-mir-613, hsa-mir-6131, hsa-mir-6132, hsa-mir-615, hsa-mir-626, hsa-mir-649, hsa-mir-6505, hsa-mir-6510, hsa-mir-6511b-1, hsa-mir-6515, hsa-mir-6529, hsa-mir-658, hsa-mir-661, hsa-mir-670, hsa-mir-6716, hsa-mir-6724-1, hsa-mir-6724-2, hsa-mir-6724-3, hsa-mir-6724-4, hsa-mir-6755, hsa-mir-6756, hsa-mir-6757,
hsa-mir-6762, hsa-mir-6773, hsa-mir-6775, hsa-mir-6784, hsa-mir-6787, hsa-mir-6790, hsa-mir-6791, hsa-mir-6807, hsa-mir-6823, hsa-mir-6829, hsa-mir-6835, hsa-mir-6839, hsa-mir-6859-2, hsa-mir-6860, hsa-mir-6862-2, hsa-mir-6870, hsa-mir-6872, hsa-mir-6880, hsa-mir-6883, hsa-mir-6885, hsa-mir-6886, hsa-mir-6889, hsa-mir-7-3, hsa-mir-7112, hsa-mir-7113,
hsa-mir-718, hsa-mir-760, hsa-mir-7703, hsa-mir-7845, hsa-mir-7850, hsa-mir-7853, hsa-mir-7855, hsa-mir-7856, hsa-mir-8078, hsa-mir-8089, hsa-mir-9-2, hsa-mir-9-3, hsa-mir-92a-1, hsa-mir-92b, hsa-mir-938, hsa-mir-9898, hsa-mir-9899, hsa-mir-99a

Level 2: binding at a promoter supported by high-throughput data (403):
hsa-let-7a-1, hsa-let-7a-2, hsa-let-7d, hsa-let-7e, hsa-let-7f-1, hsa-let-7g, hsa-let-7i, hsa-mir-100, hsa-mir-101-2, hsa-mir-103a-1, hsa-mir-103a-2, hsa-mir-107, hsa-mir-1178, hsa-mir-1180, hsa-mir-1183, hsa-mir-1204, hsa-mir-1226, hsa-mir-1227, hsa-mir-1229, hsa-mir-1236, hsa-mir-1244-1, hsa-mir-1248, hsa-mir-1254-1, hsa-mir-1255b-2, hsa-mir-1256,
hsa-mir-125a, hsa-mir-1262, hsa-mir-1272, hsa-mir-1273c, hsa-mir-1273d, hsa-mir-1278, hsa-mir-128-1, hsa-mir-1281, hsa-mir-1285-1, hsa-mir-1289-1, hsa-mir-1292, hsa-mir-1293, hsa-mir-1294, hsa-mir-1296, hsa-mir-1302-4, hsa-mir-1302-5, hsa-mir-1303, hsa-mir-1304, hsa-mir-1306, hsa-mir-1322, hsa-mir-1343, hsa-mir-135b, hsa-mir-147b, hsa-mir-148a, hsa-mir-148b,
hsa-mir-1539, hsa-mir-1825, hsa-mir-187, hsa-mir-1908, hsa-mir-1909, hsa-mir-1914, hsa-mir-193a, hsa-mir-199a-2, hsa-mir-21, hsa-mir-210, hsa-mir-214, hsa-mir-218-2, hsa-mir-223, hsa-mir-2277, hsa-mir-2278, hsa-mir-26a-2, hsa-mir-26b, hsa-mir-28, hsa-mir-29b-2, hsa-mir-29c, hsa-mir-301a, hsa-mir-3064, hsa-mir-30b, hsa-mir-30c-1, hsa-mir-30d,
hsa-mir-30e, hsa-mir-3115, hsa-mir-3116-1, hsa-mir-3121, hsa-mir-3122, hsa-mir-3126, hsa-mir-3127, hsa-mir-3128, hsa-mir-3134, hsa-mir-3136, hsa-mir-3137, hsa-mir-3146, hsa-mir-3150a, hsa-mir-3153, hsa-mir-3157, hsa-mir-3158-1, hsa-mir-3162, hsa-mir-3170, hsa-mir-3173, hsa-mir-3177, hsa-mir-3179-1, hsa-mir-3179-4, hsa-mir-3181, hsa-mir-3189, hsa-mir-3192,
hsa-mir-3193, hsa-mir-320a, hsa-mir-320b-2, hsa-mir-324, hsa-mir-339, hsa-mir-33a, hsa-mir-340, hsa-mir-3610, hsa-mir-3611, hsa-mir-3614, hsa-mir-3618, hsa-mir-3651, hsa-mir-3652, hsa-mir-3653, hsa-mir-3654, hsa-mir-3655, hsa-mir-3657, hsa-mir-3658, hsa-mir-365b, hsa-mir-3662, hsa-mir-3677, hsa-mir-3680-1, hsa-mir-3680-2, hsa-mir-3684, hsa-mir-378d-2,
hsa-mir-378g, hsa-mir-3929, hsa-mir-3936, hsa-mir-3938, hsa-mir-3941, hsa-mir-3942, hsa-mir-3944, hsa-mir-3973, hsa-mir-424, hsa-mir-4257, hsa-mir-4263, hsa-mir-4274, hsa-mir-4287, hsa-mir-4293, hsa-mir-4306, hsa-mir-4307, hsa-mir-4422, hsa-mir-4424, hsa-mir-4435-1, hsa-mir-4435-2, hsa-mir-4438, hsa-mir-4448, hsa-mir-4449, hsa-mir-4458, hsa-mir-4461,
hsa-mir-4469, hsa-mir-4482, hsa-mir-4485, hsa-mir-4489, hsa-mir-4498, hsa-mir-4500, hsa-mir-4503, hsa-mir-4504, hsa-mir-4506, hsa-mir-450a-1, hsa-mir-450a-2, hsa-mir-450b, hsa-mir-4512, hsa-mir-4515, hsa-mir-4518, hsa-mir-4534, hsa-mir-454, hsa-mir-455, hsa-mir-4639, hsa-mir-4642, hsa-mir-4646, hsa-mir-4647, hsa-mir-4651, hsa-mir-4653, hsa-mir-4655,
hsa-mir-4657, hsa-mir-4659a, hsa-mir-4668, hsa-mir-4673, hsa-mir-4676, hsa-mir-4687, hsa-mir-4688, hsa-mir-4698, hsa-mir-4706, hsa-mir-4707, hsa-mir-4709, hsa-mir-4714, hsa-mir-4720, hsa-mir-4722, hsa-mir-4723, hsa-mir-4725, hsa-mir-4727, hsa-mir-4729, hsa-mir-4730, hsa-mir-4733, hsa-mir-4735, hsa-mir-4738, hsa-mir-4741, hsa-mir-4742, hsa-mir-4744,
hsa-mir-4748, hsa-mir-4751, hsa-mir-4761, hsa-mir-4762, hsa-mir-4766, hsa-mir-4774, hsa-mir-4779, hsa-mir-4782, hsa-mir-4784, hsa-mir-4785, hsa-mir-4786, hsa-mir-4795, hsa-mir-4797, hsa-mir-4798, hsa-mir-4799, hsa-mir-4804, hsa-mir-484, hsa-mir-491, hsa-mir-4999, hsa-mir-499a, hsa-mir-5000, hsa-mir-5001, hsa-mir-5006, hsa-mir-5009, hsa-mir-5010,
hsa-mir-503, hsa-mir-5047, hsa-mir-5089, hsa-mir-5091, hsa-mir-5094, hsa-mir-5187, hsa-mir-5192, hsa-mir-542, hsa-mir-544b, hsa-mir-548al, hsa-mir-548at, hsa-mir-548aw, hsa-mir-548bb, hsa-mir-548c, hsa-mir-548d-1, hsa-mir-548l, hsa-mir-548n, hsa-mir-548s, hsa-mir-550a-2, hsa-mir-553, hsa-mir-558, hsa-mir-5581, hsa-mir-5582, hsa-mir-5585, hsa-mir-561,
hsa-mir-562, hsa-mir-566, hsa-mir-5687, hsa-mir-5690, hsa-mir-5697, hsa-mir-5702, hsa-mir-571, hsa-mir-574, hsa-mir-576, hsa-mir-578, hsa-mir-580, hsa-mir-585, hsa-mir-586, hsa-mir-589, hsa-mir-590, hsa-mir-591, hsa-mir-597, hsa-mir-601, hsa-mir-607, hsa-mir-6070, hsa-mir-6079, hsa-mir-608, hsa-mir-6084, hsa-mir-609, hsa-mir-611,
hsa-mir-6125, hsa-mir-6133, hsa-mir-614, hsa-mir-619, hsa-mir-620, hsa-mir-621, hsa-mir-623, hsa-mir-624, hsa-mir-625, hsa-mir-627, hsa-mir-628, hsa-mir-630, hsa-mir-632, hsa-mir-636, hsa-mir-637, hsa-mir-638, hsa-mir-640, hsa-mir-641, hsa-mir-647, hsa-mir-648, hsa-mir-6504, hsa-mir-6506, hsa-mir-6508, hsa-mir-6512, hsa-mir-6513,
hsa-mir-6514, hsa-mir-6516, hsa-mir-659, hsa-mir-664a, hsa-mir-6719, hsa-mir-6726, hsa-mir-6729, hsa-mir-6738, hsa-mir-6739, hsa-mir-6740, hsa-mir-6741, hsa-mir-6742, hsa-mir-6748, hsa-mir-6751, hsa-mir-6758, hsa-mir-6761, hsa-mir-6766, hsa-mir-6772, hsa-mir-6776, hsa-mir-6779, hsa-mir-6780a, hsa-mir-6781, hsa-mir-6783, hsa-mir-6785, hsa-mir-6789,
hsa-mir-6793, hsa-mir-6797, hsa-mir-6801, hsa-mir-6802, hsa-mir-6803, hsa-mir-6804, hsa-mir-6806, hsa-mir-6810, hsa-mir-6812, hsa-mir-6816, hsa-mir-6817, hsa-mir-6818, hsa-mir-6820, hsa-mir-6824, hsa-mir-6825, hsa-mir-6826, hsa-mir-6827, hsa-mir-6828, hsa-mir-6831, hsa-mir-6832, hsa-mir-6836, hsa-mir-6840, hsa-mir-6843, hsa-mir-6844, hsa-mir-6847,
hsa-mir-6848, hsa-mir-6849, hsa-mir-6854, hsa-mir-6856, hsa-mir-6859-1, hsa-mir-6859-3, hsa-mir-6864, hsa-mir-6865, hsa-mir-6866, hsa-mir-6869, hsa-mir-6874, hsa-mir-6875, hsa-mir-6877, hsa-mir-6879, hsa-mir-6881, hsa-mir-6882, hsa-mir-6888, hsa-mir-6890, hsa-mir-6892, hsa-mir-6893, hsa-mir-7-1, hsa-mir-7106, hsa-mir-7109, hsa-mir-711, hsa-mir-7110,
hsa-mir-7111, hsa-mir-7150, hsa-mir-7161, hsa-mir-744, hsa-mir-761, hsa-mir-762, hsa-mir-765, hsa-mir-7705, hsa-mir-7706, hsa-mir-7848, hsa-mir-7851, hsa-mir-7854, hsa-mir-7974, hsa-mir-7976, hsa-mir-8055, hsa-mir-8072, hsa-mir-8077, hsa-mir-877, hsa-mir-937, hsa-mir-939, hsa-mir-940, hsa-mir-941-1, hsa-mir-941-2, hsa-mir-941-3, hsa-mir-941-4,
hsa-mir-941-5, hsa-mir-943, hsa-mir-99b

Transcription factor: BRD9 (bromodomain containing 9)
